Organism: Sus scrofa
Source: Gene Ontology annotations
Aspect: cellular component
Evidence codes: IBA biological aspect of ancestor; IEA electronic annotation

Genes annotated directly (2):
- CDH1 (cadherin 1): part of, IEA
- CTNND1: part of, IEA

Genes annotated directly: part of, IBA (20):
CDH6, CDH3, CDH20, CDH5, CDH22, CDH10, CDH12, CDH19, CDH7, CDH18, CTNNA1, CDH13, CDH9, CDH17, A0A5G2QNQ2, CDH4, CDH15, CDH24, CDH11, DCHS1

Genes annotated directly: part of, IBA; IEA (5):
- APC (APC regulator of WNT signaling pathway)
- APC2 (APC regulator of WNT signaling pathway 2)
- CDH2 (cadherin 2)
- CTNNB1
- JUP (junction plakoglobin)

GO term: catenin complex
Complex of peripheral cytoplasmic proteins (alpha-, beta- and gamma-catenin) that interact with the cytoplasmic region of uvomorulin/E-cadherin to connect it to the actin cytoskeleton.
Identifier: GO:0016342
Parent terms: is a plasma membrane protein complex; part of extrinsic component of plasma membrane
